Organism: Homo sapiens
Source: Harmonizome dataset NURSA Protein Complexes
Set type: protein complex
Association: protein-protein complex associations by identification of protein in complex recovered using IP-MS
Measurement: protein complex by immuno-precipitation followed by mass spectrometry

Genes (168):
EXOSC6, HSP90B1, NUCLEOLIN, PRDX2, DDX39A, GAPDH, ELMO3, SLX9, DBT, HNRNPM, IQGAP1, NPM1, HSPD1, ILF3, RPL7, ACTB, TBL3, KIF23, HNRNPR, VIM, PLA2G4B, FUBP3, RPS2, DNAJC9, MTCL1,
DHX15, RPL13, SMARCC2, MSH6, CDC5L, ALYREF, RPL10A, RPS8, HSPB1, RPL7A, HNRNPLL, S100A7, PRMT1, API5, PTBP1, LMNA, DYNC1H1, MYH9, RRN3, DDX5, CNOT1, DDX52, DDB1, WTAP, RBM39,
PRPF19, GTF2I, U2AF2, EPRS1, TUBB4B, RBM15, EIF4A2, HSPA1B, NDRG1, FASN, HSPA1L, RPLP0, CKAP5, TCOF1, SYNCRIP, S100A9, INO80D, RACGAP1, EIF4A3, HP1BP3, RPS4X, RPL11, KLHDC10, HNRNPU, SFXN3,
TUBA1B, HSPA5, PUF60, GAR1, EEF1A1, GTF3C5, RPS6, RBBP4, H1-1, ACTC1, HSP90AB1, MYBBP1A, DIDO1, DDX21, RFC2, HSPA9, HDAC1, RPL18A, RPS7, MDC1, LUC7L3, RPL18, RPS4Y1, DSP, PCBP1,
FEN1, HNRNPK, RPS9, PARP1, TOP1, LOC729774, RPL8, H1-3, SMARCB1, ELAVL1, RFC3, LYZ, HSPA8, RPS3A, EEF1A2, RUVBL2, HNRNPC, MATR3, PDHX, NOP56, KPNB1, ARHGEF2, JUP, DCD, DOCK1,
TUBB, HSP90AA1, GATAD2B, RPL14, HNRNPUL2, RPS3, TOP2B, GTF3C1, HTATSF1, ANXA2, TRIP13, POLR1E, TOP2A, KHDRBS1, PPP1CC, TUBA3E, RBMXL1, CLASP2, ACTBL2, RFC4, PCMTD1, RIF1, AHSA1, CCT3, NUMA1,
RFC5, PCBP2, MKI67, GSTP1, RPL19, HSPA6, DLAT, DDX17, PRPF8, FBLL1, DDX50, ILF2, RPL6, U2AF1, HNRNPH2, DHX9, GCN1, SMARCA4

Gene set: BL2765 (HNRNPU)
